# Bronchial isomerism

Organism: Homo sapiens
Source: Human Phenotype Ontology gene annotations

An anomalous mirror-imaged arrangement of some bronchial structures. Right isomerism is defined as a subset of heterotaxy where some paired structures on opposite sides of the left-right axis of the body are symmetrical mirror images of each other, and have the morphology of the normal right-sided structures (vice versa for left isomerism).

Genes with this phenotype in their diseases (1):
- DAND5 (DAN domain BMP antagonist family member 5): visceral heterotaxy 13 (OMIM:621079, 1/1)

Identifier: HP:0031564
Parent terms: is a Isomerism
